NADH dehydrogenase activity
Homo sapiens, Gene Ontology annotations

Catalysis of the reaction: NADH + H+ + acceptor = NAD+ + reduced acceptor.

Identifier: GO:0003954
Parent terms: is a oxidoreductase activity, acting on NAD(P)H
Child terms with annotated genes: NADH dehydrogenase (ubiquinone) activity (41); NADH dehydrogenase (quinone) (non-electrogenic) activity (4)
Aspect: molecular function
Evidence codes: EXP inferred from experiment; IBA biological aspect of ancestor; IDA direct assay; IEA electronic annotation; IMP mutant phenotype; NAS non-traceable author statement

Genes annotated directly (11):
- AIFM1 (apoptosis inducing factor mitochondria associated 1): enables, EXP PMID:16644725; EXP PMID:23217327; EXP PMID:24914854; EXP PMID:27178839; 1 more
- ENOX1 (ecto-NOX disulfide-thiol exchanger 1): enables, IDA PMID:19055324
- MT-ND1 (mitochondrially encoded NADH dehydrogenase 1): contributes to, IBA
- MT-ND4 (mitochondrially encoded NADH dehydrogenase 4): contributes to, IBA
- NDUFA9 (NADH:ubiquinone oxidoreductase subunit A9): enables, IMP PMID:11112787; NAS PMID:8486360
- NDUFS2 (NADH:ubiquinone oxidoreductase core subunit S2): contributes to, IMP PMID:14749350
- NDUFS3 (NADH:ubiquinone oxidoreductase core subunit S3): enables, IMP PMID:11112787; IMP PMID:16826196
- NDUFS7 (NADH:ubiquinone oxidoreductase core subunit S7): contributes to, IMP PMID:14749350
- NDUFS8 (NADH:ubiquinone oxidoreductase core subunit S8): contributes to, IMP PMID:14749350; IMP PMID:15159508; IBA
- NDUFV2 (NADH:ubiquinone oxidoreductase core subunit V2): contributes to, IBA
- PYROXD1 (pyridine nucleotide-disulphide oxidoreductase domain 1): enables, EXP PMID:40069351; IEA

Further genes annotated to more specific terms (37):
- NDUFA6 (NADH:ubiquinone oxidoreductase subunit A6)
- NDUFB1 (NADH:ubiquinone oxidoreductase subunit B1)
- NDUFA3 (NADH:ubiquinone oxidoreductase subunit A3)
- MT-ND2 (mitochondrially encoded NADH dehydrogenase 2)
- NDUFS6 (NADH:ubiquinone oxidoreductase subunit S6)
- MT-ND5 (mitochondrially encoded NADH dehydrogenase 5)
- NDUFC1 (NADH:ubiquinone oxidoreductase subunit C1)
- NDUFB7 (NADH:ubiquinone oxidoreductase subunit B7)
- NDUFS5 (NADH:ubiquinone oxidoreductase subunit S5)
- NDUFB9 (NADH:ubiquinone oxidoreductase subunit B9)
- NDUFB10 (NADH:ubiquinone oxidoreductase subunit B10)
- NDUFB2 (NADH:ubiquinone oxidoreductase subunit B2)
- NQO1 (NAD(P)H quinone dehydrogenase 1)
- NDUFB3 (NADH:ubiquinone oxidoreductase subunit B3)
- NDUFB4 (NADH:ubiquinone oxidoreductase subunit B4)
- NDUFA5 (NADH:ubiquinone oxidoreductase subunit A5)
- NDUFV1 (NADH:ubiquinone oxidoreductase core subunit V1)
- NDUFS4 (NADH:ubiquinone oxidoreductase subunit S4)
- NDUFA1 (NADH:ubiquinone oxidoreductase subunit A1)
- COXFA4 (cytochrome c oxidase associated subunit FA4)
- NDUFB8 (NADH:ubiquinone oxidoreductase subunit B8)
- NDUFS1 (NADH:ubiquinone oxidoreductase core subunit S1)
- RTN4IP1 (reticulon 4 interacting protein 1)
- ADH4 (alcohol dehydrogenase 4 (class II), pi polypeptide)
- AIFM2 (AIF family member 2, ferroptosis suppressor)
- NDUFB5 (NADH:ubiquinone oxidoreductase subunit B5)
- NDUFA7 (NADH:ubiquinone oxidoreductase subunit A7)
- NDUFC2 (NADH:ubiquinone oxidoreductase subunit C2)
- NDUFV3 (NADH:ubiquinone oxidoreductase subunit V3)
- MT-ND4L (mitochondrially encoded NADH 4L dehydrogenase)
- NDUFA2 (NADH:ubiquinone oxidoreductase subunit A2)
- MT-ND3 (mitochondrially encoded NADH dehydrogenase 3)
- NDUFA10 (NADH:ubiquinone oxidoreductase subunit A10)
- NDUFB6 (NADH:ubiquinone oxidoreductase subunit B6)
- NDUFA8 (NADH:ubiquinone oxidoreductase subunit A8)
- MT-ND6 (mitochondrially encoded NADH dehydrogenase 6)
- NDUFA12 (NADH:ubiquinone oxidoreductase subunit A12)
